Organism: Homo sapiens
Source: Enrichr library Rummagene transcription factors
Set type: gene sets mined from supplementary tables of open-access papers
Resource: https://rummagene.com/

Genes (24):
- PDE2A (phosphodiesterase 2A)
- PIP5K1B (phosphatidylinositol-4-phosphate 5-kinase type 1 beta)
- PLCG2 (phospholipase C gamma 2)
- PLAAT3 (phospholipase A and acyltransferase 3)
- PITPNC1 (phosphatidylinositol transfer protein cytoplasmic 1)
- PGM2L1 (phosphoglucomutase 2 like 1)
- OSBPL5 (oxysterol binding protein like 5)
- PELI2 (pellino E3 ubiquitin protein ligase family member 2)
- PIEZO2 (piezo type mechanosensitive ion channel component 2)
- PLCE1 (phospholipase C epsilon 1)
- PKP2 (plakophilin 2)
- NUPR1 (nuclear protein 1, transcriptional regulator)
- NPY4R (neuropeptide Y receptor Y4)
- OLFML2A (olfactomedin like 2A)
- TINCR (TINCR ubiquitin domain containing)
- NPY4R2 (neuropeptide Y receptor Y4-2)
- PLAC8 (placenta associated 8)
- OLFM1 (olfactomedin 1)
- PCK2 (phosphoenolpyruvate carboxykinase 2, mitochondrial)
- PAX6 (paired box 6)
- PDGFC (platelet derived growth factor C)
- PLA2R1 (phospholipase A2 receptor 1)
- PDE9A (phosphodiesterase 9A)
- PLIN2 (perilipin 2)

Set: PMC3851178-pone.0080597.s009.pdf-14-ENSG00000100968 NFATC4
Study: PMC3851178
